Driver genes in LUAD
Homo sapiens, IntOGen compendium of mutational cancer drivers

Parent terms: is a Cancer driver genes, all tumour types

Drivers (77):
- CMTR2 (cap methyltransferase 2): loss of function, (4% of 560 samples, TCGA_WXS_LUAD)
- CSMD3 (CUB and Sushi multiple domains 3): activating, (28% of 47 samples, CBIOP_WXS_LUAD_VALLEN_2018)
- SETD2 (SET domain containing 2, histone lysine methyltransferase): loss of function, (2% of 302 samples, CBIOP_WXS_LUAD_ONCOSG_2020); (6% of 560 samples, TCGA_WXS_LUAD)
- RHPN2 (rhophilin Rho GTPase binding protein 2): loss of function, (4% of 302 samples, CBIOP_WXS_LUAD_ONCOSG_2020)
- DCAF12L2 (DDB1 and CUL4 associated factor 12 like 2): activating, (3% of 302 samples, CBIOP_WXS_LUAD_ONCOSG_2020)
- AFF3 (ALF transcription elongation factor 3): loss of function, (11% of 47 samples, CBIOP_WXS_LUAD_VALLEN_2018)
- ARAF (A-Raf proto-oncogene, serine/threonine kinase): activating, (1% of 560 samples, TCGA_WXS_LUAD)
- SETD1B (SET domain containing 1B, histone lysine methyltransferase): loss of function, (8% of 110 samples, CPTAC_WXS_LUAD_2020)
- ARID2 (AT-rich interaction domain 2): loss of function, (4% of 560 samples, TCGA_WXS_LUAD)
- EPHA7 (EPH receptor A7): loss of function, (8% of 159 samples, CBIOP_WXS_LUAD_BROAD)
- BRAF (B-Raf proto-oncogene, serine/threonine kinase): activating, (3% of 302 samples, CBIOP_WXS_LUAD_ONCOSG_2020); (6% of 47 samples, CBIOP_WXS_LUAD_VALLEN_2018); 3 more
- RB1 (RB transcriptional corepressor 1): loss of function, (2% of 302 samples, CBIOP_WXS_LUAD_ONCOSG_2020); (3% of 110 samples, CPTAC_WXS_LUAD_2020); 1 more
- ARID1A (AT-rich interaction domain 1A): loss of function, (8% of 159 samples, CBIOP_WXS_LUAD_BROAD); (4% of 560 samples, TCGA_WXS_LUAD)
- RGS7 (regulator of G protein signaling 7): activating, (10% of 110 samples, CPTAC_WXS_LUAD_2020) | loss of function, (4% of 560 samples, TCGA_WXS_LUAD)
- NRAS (NRAS proto-oncogene, GTPase): activating, (1% of 560 samples, TCGA_WXS_LUAD)
- STK11 (serine/threonine kinase 11): loss of function, (3% of 302 samples, CBIOP_WXS_LUAD_ONCOSG_2020); (11% of 47 samples, CBIOP_WXS_LUAD_VALLEN_2018); 3 more | activating, (8% of 37 samples, PCAWG_WGS_LUNG_ADENOCA)
- BCOR (BCL6 corepressor): loss of function, (6% of 110 samples, CPTAC_WXS_LUAD_2020)
- GNAS (GNAS complex locus): activating, (2% of 560 samples, TCGA_WXS_LUAD)
- MAP2K1 (mitogen-activated protein kinase kinase 1): activating, (1% of 560 samples, TCGA_WXS_LUAD)
- ERBB2 (erb-b2 receptor tyrosine kinase 2): activating, (4% of 302 samples, CBIOP_WXS_LUAD_ONCOSG_2020); (11% of 47 samples, CBIOP_WXS_LUAD_VALLEN_2018)
- PIK3CA (phosphatidylinositol-4,5-bisphosphate 3-kinase catalytic subunit alpha): activating, (4% of 302 samples, CBIOP_WXS_LUAD_ONCOSG_2020); (11% of 47 samples, CBIOP_WXS_LUAD_VALLEN_2018); 1 more
- CBLB (Cbl proto-oncogene B): activating, (9% of 47 samples, CBIOP_WXS_LUAD_VALLEN_2018)
- BIRC6 (baculoviral IAP repeat containing 6): loss of function, (6% of 110 samples, CPTAC_WXS_LUAD_2020)
- FAT4 (FAT atypical cadherin 4): ambiguous mode, (13% of 159 samples, CBIOP_WXS_LUAD_BROAD)
- ZMYM3 (zinc finger MYM-type containing 3): loss of function, (1% of 302 samples, CBIOP_WXS_LUAD_ONCOSG_2020)
- KEAP1 (kelch like ECH associated protein 1): loss of function, (4% of 302 samples, CBIOP_WXS_LUAD_ONCOSG_2020); (19% of 47 samples, CBIOP_WXS_LUAD_VALLEN_2018); 3 more | activating, (16% of 37 samples, PCAWG_WGS_LUNG_ADENOCA)
- PBRM1 (polybromo 1): activating, (2% of 159 samples, CBIOP_WXS_LUAD_BROAD)
- RBM15 (RNA binding motif protein 15): loss of function, (1% of 302 samples, CBIOP_WXS_LUAD_ONCOSG_2020)
- LRP1B (LDL receptor related protein 1B): loss of function, (8% of 302 samples, CBIOP_WXS_LUAD_ONCOSG_2020) | activating, (31% of 110 samples, CPTAC_WXS_LUAD_2020); (30% of 159 samples, CBIOP_WXS_LUAD_BROAD)
- NCOR1 (nuclear receptor corepressor 1): loss of function, (4% of 47 samples, CBIOP_WXS_LUAD_VALLEN_2018)
- ACVR1B (activin A receptor type 1B): loss of function, (2% of 560 samples, TCGA_WXS_LUAD)
- FBXW7 (F-box and WD repeat domain containing 7): loss of function, (2% of 302 samples, CBIOP_WXS_LUAD_ONCOSG_2020)
- EGFR (epidermal growth factor receptor): activating, (46% of 302 samples, CBIOP_WXS_LUAD_ONCOSG_2020); (23% of 47 samples, CBIOP_WXS_LUAD_VALLEN_2018); 4 more
- KDM5C (lysine demethylase 5C): loss of function, (6% of 110 samples, CPTAC_WXS_LUAD_2020)
- CTNND2 (catenin delta 2): activating, (7% of 302 samples, CBIOP_WXS_LUAD_ONCOSG_2020) | loss of function, (13% of 159 samples, CBIOP_WXS_LUAD_BROAD)
- SLC34A2 (solute carrier family 34 member 2): activating, (2% of 302 samples, CBIOP_WXS_LUAD_ONCOSG_2020)
- FLCN (folliculin): loss of function, (2% of 560 samples, TCGA_WXS_LUAD)
- NCOA2 (nuclear receptor coactivator 2): loss of function, (6% of 159 samples, CBIOP_WXS_LUAD_BROAD)
- NBEA (neurobeachin): loss of function, (11% of 37 samples, PCAWG_WGS_LUNG_ADENOCA)
- CTNNB1 (catenin beta 1): activating, (4% of 302 samples, CBIOP_WXS_LUAD_ONCOSG_2020); (3% of 560 samples, TCGA_WXS_LUAD)
- VAV1 (vav guanine nucleotide exchange factor 1): loss of function, (4% of 159 samples, CBIOP_WXS_LUAD_BROAD)
- RPL5 (ribosomal protein L5): loss of function, (1% of 560 samples, TCGA_WXS_LUAD)
- SMAD4 (SMAD family member 4): loss of function, (2% of 302 samples, CBIOP_WXS_LUAD_ONCOSG_2020)
- MACC1 (MET transcriptional regulator MACC1): loss of function, (2% of 110 samples, CPTAC_WXS_LUAD_2020)
- ANK1 (ankyrin 1): activating, (7% of 110 samples, CPTAC_WXS_LUAD_2020)
- SPEN (spen family transcriptional repressor): activating, (5% of 159 samples, CBIOP_WXS_LUAD_BROAD)
- ATM (ATM serine/threonine kinase): loss of function, (11% of 47 samples, CBIOP_WXS_LUAD_VALLEN_2018); (5% of 37 samples, PCAWG_WGS_LUNG_ADENOCA); 2 more
- U2AF1 (U2 small nuclear RNA auxiliary factor 1): activating, (2% of 302 samples, CBIOP_WXS_LUAD_ONCOSG_2020); (6% of 47 samples, CBIOP_WXS_LUAD_VALLEN_2018); 1 more
- ATF7IP (activating transcription factor 7 interacting protein): loss of function, (2% of 560 samples, TCGA_WXS_LUAD)
- MET (MET proto-oncogene, receptor tyrosine kinase): loss of function, (1% of 302 samples, CBIOP_WXS_LUAD_ONCOSG_2020); (3% of 560 samples, TCGA_WXS_LUAD) | activating, (8% of 37 samples, PCAWG_WGS_LUNG_ADENOCA)
- PTEN (phosphatase and tensin homolog): loss of function, (1% of 302 samples, CBIOP_WXS_LUAD_ONCOSG_2020)
- TSC1 (TSC complex subunit 1): loss of function, (3% of 110 samples, CPTAC_WXS_LUAD_2020)
- EP300 (EP300 lysine acetyltransferase): loss of function, (4% of 110 samples, CPTAC_WXS_LUAD_2020)
- KMT2C (lysine methyltransferase 2C): loss of function, (13% of 159 samples, CBIOP_WXS_LUAD_BROAD)
- FLT4 (fms related receptor tyrosine kinase 4): loss of function, (5% of 110 samples, CPTAC_WXS_LUAD_2020)
- CDKN2A (cyclin dependent kinase inhibitor 2A): loss of function, (4% of 47 samples, CBIOP_WXS_LUAD_VALLEN_2018); (4% of 159 samples, CBIOP_WXS_LUAD_BROAD); 1 more
- APC (APC regulator of Wnt signaling pathway): loss of function, (5% of 302 samples, CBIOP_WXS_LUAD_ONCOSG_2020); (6% of 47 samples, CBIOP_WXS_LUAD_VALLEN_2018); 1 more
- CIC (capicua transcriptional repressor): loss of function, (1% of 560 samples, TCGA_WXS_LUAD)
- RBM10 (RNA binding motif protein 10): loss of function, (6% of 302 samples, CBIOP_WXS_LUAD_ONCOSG_2020); (4% of 47 samples, CBIOP_WXS_LUAD_VALLEN_2018); 3 more
- MGA (MAX dimerization protein MGA): loss of function, (7% of 560 samples, TCGA_WXS_LUAD)
- PHF6 (PHD finger protein 6): activating, (2% of 110 samples, CPTAC_WXS_LUAD_2020)
- NF1 (neurofibromin 1): loss of function, (2% of 302 samples, CBIOP_WXS_LUAD_ONCOSG_2020); (8% of 560 samples, TCGA_WXS_LUAD)
- KRAS (KRas proto-oncogene, GTPase): activating, (9% of 302 samples, CBIOP_WXS_LUAD_ONCOSG_2020); (34% of 47 samples, CBIOP_WXS_LUAD_VALLEN_2018); 4 more
- CRLF2 (cytokine receptor like factor 2): loss of function, (1% of 560 samples, TCGA_WXS_LUAD)
- TP53 (tumor protein p53): loss of function, (28% of 302 samples, CBIOP_WXS_LUAD_ONCOSG_2020); (40% of 47 samples, CBIOP_WXS_LUAD_VALLEN_2018); 4 more
- KDR (kinase insert domain receptor): activating, (8% of 110 samples, CPTAC_WXS_LUAD_2020); (7% of 560 samples, TCGA_WXS_LUAD)
- TRRAP (transformation/transcription domain associated protein): loss of function, (6% of 110 samples, CPTAC_WXS_LUAD_2020)
- NFKBIE (NFKB inhibitor epsilon): loss of function, (1% of 302 samples, CBIOP_WXS_LUAD_ONCOSG_2020)
- PARP4 (poly(ADP-ribose) polymerase family member 4): activating, (4% of 302 samples, CBIOP_WXS_LUAD_ONCOSG_2020)
- CUX1 (cut like homeobox 1): loss of function, (6% of 159 samples, CBIOP_WXS_LUAD_BROAD)
- CDH10 (cadherin 10): loss of function, (13% of 159 samples, CBIOP_WXS_LUAD_BROAD) | activating, (14% of 560 samples, TCGA_WXS_LUAD)
- PER3 (period circadian regulator 3): activating, (4% of 302 samples, CBIOP_WXS_LUAD_ONCOSG_2020)
- PPM1D (protein phosphatase, Mg2+/Mn2+ dependent 1D): loss of function, (1% of 302 samples, CBIOP_WXS_LUAD_ONCOSG_2020); (3% of 110 samples, CPTAC_WXS_LUAD_2020)
- NOTCH1 (notch receptor 1): activating, (9% of 47 samples, CBIOP_WXS_LUAD_VALLEN_2018)
- ZEB1 (zinc finger E-box binding homeobox 1): activating, (7% of 560 samples, TCGA_WXS_LUAD)
- CTNNA2 (catenin alpha 2): activating, (19% of 47 samples, CBIOP_WXS_LUAD_VALLEN_2018) | ambiguous mode, (9% of 110 samples, CPTAC_WXS_LUAD_2020)
- SMARCA4 (SWI/SNF related BAF chromatin remodeling complex subunit ATPase 4): activating, (4% of 47 samples, CBIOP_WXS_LUAD_VALLEN_2018) | loss of function, (8% of 110 samples, CPTAC_WXS_LUAD_2020); (9% of 159 samples, CBIOP_WXS_LUAD_BROAD); 1 more
